dense fibrillar component
Schizosaccharomyces pombe, Gene Ontology annotations

A structure found in the nucleolus, which contains newly synthesized preribosomal RNA (pre-rRNA) and a collection of proteins.

Identifier: GO:0001651
Parent terms: is a cellular anatomical structure; part of nucleolus
Aspect: cellular component
Evidence codes: IDA direct assay

Genes annotated directly (1):
- gar2 (nucleolin): is active in, IDA PMID:9211982
